Organism: Rattus norvegicus
Source: Rat Genome Database disease ontology annotations
Evidence codes: ISO sequence orthology

Genes annotated directly (1):
- Myzap (myocardial zonula adherens protein): ISO from OMIM

Disease: dilated cardiomyopathy 2K
A dilated cardiomyopathy characterized by predominantly left ventricular involvement, although patients with biventricular disease have been observed that has material basis in homozygous or compound heterozygous mutation within the GRINL1A complex transcription unit on chromosome 15q21.3, affecting the MYZAP and or GCOM1 genes.
Identifier: DOID:0061415
Synonyms: CMD2K; Dilated Cardiomyopathy 2K
Parent terms: is a autosomal recessive disease; is a dilated cardiomyopathy
